Organism: Candida albicans SC5314
Source: Gene Ontology annotations
Aspect: biological process
Evidence codes: IBA biological aspect of ancestor

Genes annotated directly (1):
- CAALFM_C603820CA (uncharacterized protein): involved in, IBA

Further genes annotated to more specific terms (8):
CAALFM_CR03740CA, FAD1, RIB1, RIB2, RIB3, RIB4, RIB5, RIB7

GO term: flavin-containing compound metabolic process
The chemical reactions and pathways involving a flavin, any derivative of the dimethylisoalloxazine (7,8-dimethylbenzo[g]pteridine-2,4(3H,10H)-dione) skeleton, with a substituent on the 10 position.
Identifier: GO:0042726
Synonyms: flavin-containing compound metabolism
Parent terms: is a metabolic process
Child terms with annotated genes: riboflavin metabolic process (7); flavin-containing compound biosynthetic process (8); FMN metabolic process (1); flavin adenine dinucleotide metabolic process (1)
